# Foxc1 (forkhead box C1)

Organism: Mus musculus
Source: DoRothEA, low-confidence levels D and E
Confidence scale: A (highest, curated) to E (lowest, predicted from motifs or co-expression)

Confidence E, positive mode of regulation (1145):
1500009L16Rik 3110001I22Rik 4930444P10Rik A2m Aacs Aars1 Abcb11 Abcb1a Abcb1b Abhd12 Abi2 Abi3bp Acaca Acadm Acbd7 Ackr1 Ackr3 Ackr4 Acot7 Acp2 Acp3 Acsl5 Acta2 Actg2 Actn1
Actn4 Actrt3 Adam17 Adam29 Adamts1 Adarb2 Adcy3 Adgb Adgra1 Adgra3 Adgrg6 Adgrl2 Adgrl3 Adgrv1 Adi1 Adpgk Adra2c Aebp1 Afap1 Agmo Agtpbp1 Agxt2 Ak3 Akap12 Akap6
Alas2 Alcam Aldh4a1 Alg1 Alox15 Ambra1 Amigo2 Amtn Anapc5 Ankrd13d Ankrd17 Ankrd65 Ankub1 Antxr1 Anxa1 Aoc3 Aox1 Apbb2 Apod App Araf Areg Arg1 Arhgap25 Arhgap32
Arhgap35 Arhgap6 Arid2 Arid5b Arih2 Arl5a Armc8 Arpp21 Arsb Arsj Art1 Art4 Asap1 Atad1 Atf7ip2 Atl3 Atp10a Atp1b2 Atp8b1 Atp8b4 Atr Atrnl1 Atxn3 Aunip Avpr1a
Axl Azi2 B3galt2 B4galt7 BC031181 Bcam Bcas3 Bcat1 Bclaf1 Bclaf3 Bdh1 Bdp1 Bex1 Bex2 Bex3 Bex4 Bex6 Bfsp1 Bgn Birc2 Bmp2 Bmpr1b Bmx Bnc2 Bola1
Bptf Brd4 Brinp1 Btbd8 Btn1a1 Btnl9 C1qtnf1 C1qtnf7 C1qtnf9 C1ra C1rb C1s1 C1s2 C4bp C7 C8b Cables1 Cacna1c Cacnb2 Cald1 Calhm5 Camsap2 Card14 Carhsp1 Casp1
Cast Catsper3 Catsperb Cav1 Cav2 Cavin1 Ccdc178 Ccdc18 Ccdc3 Ccdc88a Ccdc91 Ccl3 Ccl4 Ccn2 Ccn3 Ccn5 Ccnb3 Cd101 Cd4 Cd5l Cd9 Cd93 Cdc42bpa Cdc50b Cdh10
Cdh12 Cdh19 Cdh5 Cdkl3 Cdkn1a Cdkn2d Cdr2 Cds1 Cdyl Cenpi Cep112 Cep15 Cep290 Cfap69 Cfap70 Cfd Chchd3 Chd5 Chrm3 Chrnb4 Chst11 Chsy1 Chsy3 Cimip2a Ckap5
Clec14a Clec2m Clic4 Clmp Cln3 Clrn3 Clstn2 Clu Cnep1r1 Cnn1 Cnot1 Cnr2 Cnrip1 Cntn1 Cntn4 Cntnap3 Cobll1 Col12a1 Col14a1 Col1a2 Col8a1 Col8a2 Cp Cpe Cped1
Cplane1 Cpne8 Cpox Cpxm2 Cr2 Crb1 Creb1 Creb3l2 Crebl2 Crim1 Crip2 Crispld1 Crlf1 Crls1 Crp Cs Cse1l Csgalnact1 Csl Csmd3 Cspg4 Csrp1 Csrp2 Ctso Cttnbp2nl
Cybrd1 Cyc1 Cyp1b1 Cyrib D7Ertd443e Dact1 Dact3 Dcaf13 Dcbld1 Dchs2 Dcn Ddr2 Ddx19a Ddx19b Defb18 Depp1 Dgkb Dgkh Dhrs7 Dhx15 Dicer1 Dipk1a Dipk2b Dkk2 Dmbt1
Dmd Dnah1 Dnajc16 Dnajc25 Dnase2b Dnlz Doc2b Dock10 Dock9 Dpysl3 Dpysl5 Drd3 Dst Dstn Dtd2 Dusp1 Dusp4 Dusp8 Dydc2 E2f6 Ebf1 Ebf3 Edil3 Ednra Efcab14
Efemp1 Efhd1 Efl1 Efnb2 Egfr Ehd2 Eif2ak4 Eif3a Elapor2 Elof1 Emp1 Emp2 Emx2 Enam Eng Enpep Enpp4 Enpp5 Eogt Epas1 Epb41 Eprs1 Erg Erp27 Esam
Esyt2 Ets1 Ets2 Eva1c Evc Evi2 Evi2b Evi5 Ewsr1 Exoc7 Ext1 Eya2 F10 F3 Fabp1 Fam107a Fam131c Fam135a Fam13a Fam149a Fam149b Fam169a Fam170b Fam177a Fam177a2
Fam193b Fam216a Fam221a Fam243 Fam53b Fam98a Fas Fastkd1 Fbln1 Fbln2 Fbln5 Fbn1 Fbxl18 Fbxl4 Fbxl7 Fbxo11 Fer Fgd3 Fgd4 Fgf15 Fgf18 Fgfbp1 Fgfr1 Fgl2 Fhl2
Fhl5 Fibin Filip1 Fis1 Fkbp15 Fli1 Flna Fmod Fn1 Fndc1 Fndc3b Focad Fosl2 Foxc2 Foxd1 Foxl1 Foxo1 Foxp2 Frmd6 Fryl Frzb Fsip2 Fstl1 Fyb1 Fzd1
Fzd6 G3bp2 Gadd45a Gadd45b Galnt10 Galnt13 Galnt15 Gata2 Gata6 Gc Gemin2 Gemin7 Get4 Gfra4 Ggt5 Gja4 Gja5 Gkap1 Gldn Glipr1 Glis3 Glrx Gmds Gmfb Gnas
Gngt1 Gon4l Gpc4 Gpc6 Gphn Gprc5a Gpx3 Grhl3 Grip1 Grm7 Grpr Gsn Gtf2f2 Gtf3c3 Gucy2e Gypc Gys1 Gzma H2-Eb2 H2-Q5 H2-T13 H2bc18 Hadh Has1 Haus2
Hcar2 Hdgfl1 Heatr5a Hecw1 Helb Heph Hexb Heyl Hk1 Hmbox1 Hmcn1 Hmgcl Hmgcr Hnrnpab Hpf1 Hrc Hrh1 Hspbap1 Htatsf1 Htr1b Htr4 Hyal5 Ibtk Ica1 Id2
Id4 Ifi208 Ifi213 Ifi214 Ift172 Igf2 Igfbp3 Igfbp6 Igfbp7 Il1f10 Il1r1 Il1rl1 Il22ra1 Il4i1 Inhba Inmt Insr Irag1 Irak3 Irf2bp2 Itga10 Itga8 Itgb3bp Itgb4 Itgbl1
Itpr1 Itpripl2 Itsn1 Ivns1abp Jag1 Jak2 Jam3 Jmy Kank1 Kansl3 Kcna5 Kcnab1 Kcnma1 Kcnmb1 Kcns3 Kctd10 Kctd3 Kif2a Kirrel1 Kit Klf11 Klf2 Klf4 Klhl13 Klhl40
Klre1 Klrg1 Klrh1 Klri1 Klri2 Kpna1 Krt20 Krtap4-7 Krtap5-2 Ky Lactb2 Lama2 Lama4 Lamc1 Large1 Lca5l Lct Ldb2 Ldlrad4 Ldoc1 Lepr Lgr6 Lhfp Lhfpl2 Lhfpl5
Lipi Lmcd1 Lmntd1 Lmo7 Lmod1 Lox Lrif1 Lrpprc Lrrc10b Lrrc32 Lrrc37a Lrrc51 Lrrc7 Lrrd1 Lsm10 Ltbp1 Ltbp2 Ltbp3 Ltbp4 Ly75 Macf1 Magt1 Malrd1 Mansc1 Mansc4
Map1b Map3k2 Map7d2 Map9 Marveld1 Mbd5 Mbnl1 Mc3r Mcam Med15 Medag Mef2d Mepe Met Mettl27 Mettl3 Mfap4 Mfap5 Mfge8 Mgp Micu2 Mid1 Mindy4 Mios Mipep
Mitf Mlf1 Mmp2 Mmrn1 Mmrn2 Mogs Mon2 Mrap2 Mrpl16 Mrpl20 Msh2 Msrb3 Mtarc1 Mthfd2 Mtmr6 Mycbp2 Myct1 Myh11 Myh9 Mylk Mymk Myo15a Myo1d Myocd Myof
Myrip Nadk2 Nalf1 Nav2 Nbas Nbl1 Ncam2 Ncoa6 Ndnf Ndrg1 Ndst1 Ndufa6 Ndufs3 Ndufv3 Neb Necab1 Nedd4l Nedd9 Net1 Neurl1a Nfatc3 Ngf Ngfr Nhs Niban1
Nipal2 Nipsnap3b Nkd1 Nlgn3 Nlrc3 Nmd3 Notch3 Npepps Npnt Npr1 Nptn Npy1r Nr2f2 Nr3c1 Nrxn1 Nt5c2 Nt5c3 Nt5e Nt5m Ntf3 Ntn1 Ntrk2 Ntrk3 Ntsr2 Nucb2
Nudt4 Nup62 Nup62cl Nup98 Nxph3 Oat Obi1 Oca2 Ocln Ogn Olfm1 Oma1 Omd Or10x1 Or10x4 Or13c3 Or1m1 Or2a12 Or4c12 Or4c12b Or4s2 Or4s2b Or51e2 Or51i2 Or51s1
Or52j3 Or5b21 Or5m3 Or5m3b Or6a2 Or6b1 Or6n2 Or7a36 Or7a38 Or7a40 Or7a42 Osr1 Oxsm P4ha3 Pacrg Paip2b Pak3 Pakap Palld Pam Pan3 Parm1 Parvg Patj Pcbd1
Pcdh10 Pcdh17 Pcdhb13 Pcdhb19 Pcdhb5 Pcdhb7 Pcdhb9 Pcm1 Pcmtd1 Pcnp Pdcd1lg2 Pde1a Pde3a Pde4b Pde4d Pde5a Pde7a Pdlim3 Pdlim5 Pdpr Pdzrn4 Pear1 Pecam1 Peli2 Pgm3
Pgrmc1 Phc2 Phf8 Phip Phlda1 Phldb2 Phtf2 Picalm Pigs Pip4k2a Pja1 Pkd2 Pkp4 Pla2g2a Pla2g4e Plac1 Plat Plcb1 Plce1 Plch1 Plekha5 Plekha7 Plekhg6 Pln Plpp3
Pls3 Pmepa1 Pola2 Polk Poln Polr3c Postn Pou6f2 Ppargc1a Ppfia2 Pphln1 Ppp2r5d Ppp3r2 Ppt2 Prdm16 Prkg2 Prkn Prkrip1 Prmt2ip Pros1 Prps2 Prr15l Prrc2c Prrg4 Prrt1
Prrx2 Prune2 Psen2 Pskh1 Psmc2 Psmd5 Pspc1 Pstk Ptgis Ptgs2 Pthlh Ptpmt1 Ptpra Ptprb Rab31 Rab34 Rasip1 Rasl11a Rassf8 Rbfox2 Rbm24 Rbms1 Rbms3 Rbpms Rbpms2
Rcan2 Reep5 Rerg Rergl Rflna Rftn1 Rfx3 Rgma Rgs1 Rgs7 Rgs7bp Rgsl1 Rhob Rif1 Rimklb Rims2 Riok3 Rln1 Rnf111 Rnf115 Rnf212b Rnf217 Rnf39 Rnf43 Rock1
Rslcan18 Rsph10b Rufy3 Runx1 Ruvbl2 Rwdd1 Ryr2 S1pr1 S1pr3 Sars2 Sash1 Satb2 Sbno1 Sbspon Scamp1 Scara3 Scg2 Scml4 Scn7a Scrg1 Scrn3 Sdc2 Sdr9c7 Sel1l3 Selp
Sema3c Sema4d Sema4g Septin14 Serinc3 Serp1 Serpina10 Serpina9 Serpine2 Serpinf1 Serping1 Sesn2 Sfpq Sfrp2 Sgce Sgcg Sgms2 Sh3bgr Sh3bgrl Shld2 Shox2 Shroom4 Sidt1 Sin3b Six4
Skap2 Ski Sla Slc10a6 Slc12a4 Slc1a3 Slc1a5 Slc24a2 Slc25a30 Slc35d1 Slc37a2 Slc38a2 Slc38a4 Slc44a5 Slc49a4 Slc4a5 Slc5a8 Slc60a1 Slc60a2a Slc60a2b Slc60a2c Slc7a2 Slc8a1 Slc9b1 Slc9c1
Slco1a1 Slco1a4 Slco1a5 Slco1a6 Slit3 Slpi Smoc2 Snap23 Sncg Soat1 Sorbs2 Sox17 Sox5 Sox7 Sp110 Spaca5 Spag6l Spam1 Sparcl1 Spart Specc1l Spef2 Speg Spg11 Spink13
Spint4 Spock2 Spred2 Spry2 Spty2d1 Srd5a3 Srgn Srl Srpk2 Srpx Srpx2 Ssbp1 St6galnac3 St7 St8sia6 Stk31 Stom Stox2 Stt3a Sulf1 Sult1e1 Sun1 Surf4 Susd5 Svep1
Swap70 Sybu Sycp2l Syne1 Synpo2 Syt1 Syt11 Tab2 Tacc1 Tacr1 Taf1b Tafa1 Tagln Tamalin Tas2r103 Tas2r109 Tas2r110 Tas2r113 Tas2r115 Tas2r116 Tas2r117 Tas2r123 Tas2r125 Tas2r129 Tas2r140
Tax1bp1 Tbc1d1 Tbp Tbx18 Tbx2 Tbx3 Tcaf1 Tceal3 Tceal5 Tceal6 Tcp11l1 Tes Tet2 Tex30 Tfcp2l1 Tfpi Tgfb1i1 Tgfbr2 Tgfbr3 Tgif1 Tia1 Timp2 Timp3 Tinagl1 Tlk1
Tln2 Tm4sf1 Tm6sf1 Tm9sf3 Tmc6 Tmcc2 Tmco4 Tmco6 Tmem132c Tmem140 Tmem165 Tmem207 Tmem220 Tmem232 Tmem255b Tmem47 Tmem53 Tmtc1 Tnfaip3 Tnfaip8l3 Tnfsf4 Tnpo1 Tnrc6a Togaram2 Tomm20
Tpk1 Tpm1 Tpm4 Trabd2b Trib3 Trim65 Trio Trmt9b Trp53i11 Trp53inp2 Tsc22d1 Tspan18 Tspan6 Tspan8 Ttc29 Ttc39c Ttll12 Twist2 Twsg1 Txn2 Txnl4a Tyrp1 Uap1 Uba2 Ulk4
Umodl1 Unc13c Usf1 Usp22 Usp33 Usp43 Uty Uvrag Vasn Vav3 Vcam1 Vcl Vcpkmt Vegfc Vgll3 Vim Vipr2 Vps13b Vps35l Vps4a Vta1 Vwf Wbp1l Wdr27 Wdr72
Wdr90 Wrn Wtip Wwc2 Wwp2 Wwtr1 Yae1d1 Yif1b Yipf4 Ythdc2 Zbtb11 Zbtb14 Zbtb2 Zbtb7c Zc3h12c Zdhhc2 Zeb2 Zfhx4 Zfp11 Zfp182 Zfp2 Zfp334 Zfp36l1 Zfp36l2 Zfp37
Zfp385b Zfp449 Zfp457 Zfp462 Zfp59 Zfp592 Zfp595 Zfp60 Zfp607a Zfp607b Zfp626 Zfp638 Zfp738 Zfp78 Zfp850 Zfp941 Zfp953 Zkscan7 Zmym2 Zswim4
